Organism: Homo sapiens
Source: Harmonizome dataset DrugBank Drug Targets
Set type: drug
Association: protein-drug associations by manual literature curation
Measurement: association by literature curation

Genes (21):
CYP2C8, CYP2C9, CYP3A4, GABRA1, GABRA2, GABRA3, GABRA4, GABRA5, GABRA6, GABRB1, GABRB2, GABRB3, GABRD, GABRE, GABRG1, GABRG2, GABRG3, GABRP, GABRQ, PTGS1, TSPO

Gene list: Eszopiclone
Link: http://www.drugbank.ca/drugs/DB00402
